Transcription factor: Tlx1 (T cell leukemia, homeobox 1)
Species: Mus musculus
Database: DoRothEA, low-confidence levels D and E
Confidence scale: A (highest, curated) to E (lowest, predicted from motifs or co-expression)

Confidence E, positive mode of regulation (307):
4933402J07Rik, Abcg8, Actl9, Actrt2, Adad1, Adam2, Adam30, Adgrg7, Afm, Agr3, Agxt2, Akp3, Aldh1a1, Aldh1a7, Alpi, Alppl2, Ano7, Anxa10, Apcs, Apoa4, Apoa5, Apoc3, Apof, Arl14, Arx,
Asb10, Atoh1, Atp4a, AY761185, Banf2, BC048671, Bcl2l10, Bnip5, Bpifa1, Bpifa3, Bpifa5, C8a, C8b, Ca7, Cabs1, Cacng2, Casr, Cby2, Ccdc185, Ccdc33, Ccdc70, Ccer1, Cd5l, Cdx2, Cetn1,
Chia1, Chil3, Chil4, Chil5, Chil6, Cimip4, Clrn3, Col6a5, Cpn1, Csn1s1, Csn3, Cst9, Cstdc2, Cxcl5, Cylc1, Cylc2, Cyp3a11, Cyp3a13, Cyp3a16, Cyp3a25, Cyp3a41a, Cyp3a41b, Cyp3a44, Cyp3a57, Cyp3a59,
Cyp4f14, Cyp4f15, Cyp4f40, Dazl, Ddi1, Ddx4, Defa17, Defa2, Defa20, Defa21, Defa22, Defa23, Defa24, Defa25, Defa26, Defa27, Defa28, Defa29, Defa3, Defa30, Defa31, Defa32, Defa33, Defa34, Defa35,
Defa36, Defa37, Defa38, Defa39, Defa40, Defa41, Defa42, Defa43, Defa5, Defb36, Dgkk, Dmrt1, Dmrtb1, Dmrtc2, Dnajb8, Dusp9, F9, Fam216b, Fam25a, Fer1l6, Fetub, Fezf2, Fhl1, Fmr1nb, Folr1,
Foxa2, Foxa3, Foxn1, Fscb, Fshb, Garin3, Garin5b, Gata5, Gc, Gcg, Gdpd2, Ggt1, Gh, Gk2, Gkn1, Gkn2, Gpr6, Gtsf1l, Guca2a, Guca2b, Hao1, Hdgfl1, Hdhd3, Hnf1a, Hnf4g,
Hoxb13, Hoxd13, Igfbp1, Il17re, Il36a, Irgc, Irx4, Isl1, Isx, Kif2b, Klk1, Klk12, Klk1b1, Klk1b11, Klk1b16, Klk1b21, Klk1b22, Klk1b24, Klk1b26, Klk1b27, Klk1b3, Klk1b4, Klk1b5, Klk1b8, Klk1b9,
Krt31, Krt32, Krt33a, Krt33b, Krt34, Krt35, Krt75, Krt82, Krtap1-5, Krtap11-1, Krtap3-1, Krtap3-2, Krtap3-3, Krtap4-7, Krtap5-2, Krtap8-1, Lemd1, Lrrc10, Lrrc26, Lrrc31, Lypd2, Marchf11, Mbl2, Mogat2, Ms4a12,
Ms4a8a, Myc, Myod1, Nkx2-2, Nkx2-3, Nr0b2, Nr1h4, Nr4a3, Ntf5, Nwd2, Odam, Otop2, Otos, Otx2, Ovol2, Padi3, Pax2, Pdcl2, Pdha2, Pdilt, Pgk2, Pglyrp2, Pglyrp3, Plcz1, Pmch,
Prodh2, Prr9, Pth, Rab26, Rbbp8nl, Rbmxl2, Reg4, Rnf223, Rpl10l, Rptn, Saa4, Sema4g, Semg1, Serpina11, Serpina6, Serpina7, Serpinb11, Serpinb3a, Serpinb3b, Serpinb3c, Serpinb3d, Sis, Six6, Slc13a2, Slc17a4,
Slc17a6, Slc22a6, Slc25a31, Slc2a2, Slc30a10, Slc6a19, Slco1b2, Slco6c1, Slco6d1, Sohlh1, Spaca1, Spaca3, Spaca4, Spaca7, Spata16, Spata3, Spata31d1a, Spata31d1b, Spata31d1c, Spata31d1d, Spink4, Spmap2, Spmip9, Sppl2c, Sprr4,
Sstr3, Sult1e1, Svs3a, Svs3b, Syce3, Syngr4, Tbc1d21, Tex35, Tex55, Tff1, Tff2, Tm4sf5, Tmco5a, Tmem270, Tmigd1, Tmprss11f, Trim15, Trpd52l3, Ugt1a10, Ugt1a8, Ugt1a9, Ugt2a3, Ulbp1, Umod, Unc93a,
Unc93a2, Uncx, Usp9y, Wt1, Zfx, Zic3, Znrf4
